acute stress disorder
Xenopus laevis, Alliance of Genome Resources disease annotations

An anxiety disorder that has symptom flashbacks, has symptom bad dreams, has symptom frightening thoughts, has symptom avoidance or has symptom hyperarousal of PTSD occurring within one month of a traumatic experience as Acute Stress Disorder or ASD.

Identifier: DOID:6088
Synonyms: acute stress disorders; acute stress disorders, traumatic; acute stress reaction; traumatic stress disorder; traumatic stress disorders
Parent terms: is a anxiety disorder; is a Trauma and Stressor Related Disorders
Child terms with annotated genes: post-traumatic stress disorder (6)
Evidence codes: IEA electronic annotation

Associated genes (4):
- crp.2.S (C-reactive protein, pentraxin-related, gene 2 S homeolog): marker via orthology, IEA based on CRP (Hsa)
- crp.4.L (C-reactive protein, pentraxin-related, gene 4 L homeolog): marker via orthology, IEA based on CRP (Hsa)
- crp.L (C-reactive protein, pentraxin-related L homeolog): marker via orthology, IEA based on CRP (Hsa)
- crp.2.L (C-reactive protein, pentraxin-related, gene 2 L homeolog): marker via orthology, IEA based on CRP (Hsa)

Further genes annotated to more specific terms (6):
ank3.L, ank3.S, bdnf.L, bdnf.S, oprm1.L, oprm1.S
